Gene set: ubiquitin-dependent ERAD pathway (GO:0030433)
Species: Caenorhabditis elegans
Database: WormEnrichr library Coexpression Predicted GO Biological Process 2018
Set type: genes predicted for the term from their co-expression with genes already linked to it

Genes (167):
abi-1, acl-3, acl-6, act-2, air-1, algn-8, aos-1, app-1, asb-1, asfl-1, atx-3, C04B4.2, C17G10.1, C36A4.4, cas-2, cdc-25.1, cdc-48.1, cdc-48.2, ced-3, cgh-1, chin-1, chl-1, cogc-5, cpb-1, cpb-3,
cpg-1, cpna-3, cul-3, cutc-1, cyb-2.1, cyb-2.2, cye-1, cyp-31A3, czw-1, daf-41, dhhc-6, drp-1, dvc-1, ect-2, edc-3, eif-2A, elli-1, erfa-3, erl-1, exo-3, F26F2.7, F44E7.4, fem-2, fem-3, fsn-1,
gla-3, gld-3, glp-1, gpd-1, gpd-4, him-3, his-74, hop-1, hpr-17, hrpk-1, htp-1, hxk-1, ife-3, ima-1, ima-2, immt-2, imp-2, inx-14, inx-22, K12D12.5, kars-1, marc-3, meg-1, meg-2, meg-4,
mei-2, mex-1, mex-5, mex-6, mre-11, msh-6, mut-14, mut-7, nish-1, nos-1, npl-4.2, npp-22, npp-9, nprl-3, ntl-2.2, nud-1, oma-2, ooc-3, pam-1, par-5, pas-1, pas-2, pas-4, pas-6, pas-7,
pbs-2, pbs-3, pbs-4, pbs-5, pbs-6, pbs-7, pfn-1, pgap-1, pgm-3, pie-1, plk-2, pold-1, pos-1, psr-1, ptr-2, puf-3, puf-5, puf-6, pzf-1, rad-51, ran-3, rde-3, rga-3, rml-1, rnp-8,
rpn-1, rpn-10, rpn-11, rpn-2, rpn-3, rpn-5, rpn-7, rpn-8, rpn-9, rpt-1, rpt-2, rpt-3, rpt-5, samp-1, sdha-2, sep-1, snpc-1.2, spn-4, sqv-7, srdf-3, such-1, sucl-2, sun-1, swah-1, T09F3.2,
tbc-2, tbp-1, tdpt-1, uba-1, ufd-3, usip-1, vacl-14, vps-26, wago-4, wee-1.3, zif-1, zipt-11, zipt-7.1, ZK858.6, ZK973.1, zwl-1, zyg-11
